dopamine
Homo sapiens, Harmonizome dataset Phosphosite Textmining Biological Term Annotations

Catechol in which the hydrogen at position 4 is substituted by a 2-aminoethyl group. (Chemical Entities of Biological Interest Ontology, CHEBI_18243)

Set type: biological term
Association: protein-biological term associations by occurrence of biological term in abstracts of publications describing phosphosite on protein
Measurement: association by text-mining

Genes (80):
- ADORA2A (adenosine A2a receptor)
- AKT1 (AKT serine/threonine kinase 1)
- AP2M1 (adaptor related protein complex 2 subunit mu 1)
- AQP2 (aquaporin 2)
- AQP4 (aquaporin 4)
- ARPP19 (cAMP regulated phosphoprotein 19)
- ARPP21 (cAMP regulated phosphoprotein 21)
- ATP1A1 (ATPase Na+/K+ transporting subunit alpha 1)
- ATXN1 (ataxin 1)
- BAD (BCL2 associated agonist of cell death)
- BMAL1 (basic helix-loop-helix ARNT like 1)
- CACNA1H (calcium voltage-gated channel subunit alpha1 H)
- CALY (calcyon neuron specific vesicular protein)
- CAMK2A (calcium/calmodulin dependent protein kinase II alpha)
- CAV1 (caveolin 1)
- CHRM4 (cholinergic receptor muscarinic 4)
- CREB1 (cAMP responsive element binding protein 1)
- CSNK1E (casein kinase 1 epsilon)
- DISC1 (DISC1 scaffold protein)
- DNM1L (dynamin 1L)
- DNM2 (dynamin 2)
- DRD1 (dopamine receptor D1)
- DRD2 (dopamine receptor D2)
- DRD3 (dopamine receptor D3)
- DRD4 (dopamine receptor D4)
- EGFR (epidermal growth factor receptor)
- EIF2S1 (eukaryotic translation initiation factor 2 subunit alpha)
- FLOT1 (flotillin 1)
- GJD2 (gap junction protein delta 2)
- GNAZ (G protein subunit alpha z)
- GRIA1 (glutamate ionotropic receptor AMPA type subunit 1)
- GRIN1 (glutamate ionotropic receptor NMDA type subunit 1)
- GRIN2B (glutamate ionotropic receptor NMDA type subunit 2B)
- GSK3B (glycogen synthase kinase 3 beta)
- H3-3B (H3.3 histone B)
- H3C1 (H3 clustered histone 1)
- HTRA2 (HtrA serine peptidase 2)
- KCNJ11 (potassium inwardly rectifying channel subfamily J member 11)
- LRRK2 (leucine rich repeat kinase 2)
- MAP2K1 (mitogen-activated protein kinase kinase 1)
- MAPK1 (mitogen-activated protein kinase 1)
- MAPK3 (mitogen-activated protein kinase 3)
- MAPT (microtubule associated protein tau)
- MEF2D (myocyte enhancer factor 2D)
- NHERF1 (NHERF family PDZ scaffold protein 1)
- NR4A2 (nuclear receptor subfamily 4 group A member 2)
- NTRK2 (neurotrophic receptor tyrosine kinase 2)
- OPN4 (opsin 4)
- PDE10A (phosphodiesterase 10A)
- PDGFRB (platelet derived growth factor receptor beta)
- PPP1R1A (protein phosphatase 1 regulatory inhibitor subunit 1A)
- PPP1R1B (protein phosphatase 1 regulatory inhibitor subunit 1B)
- PPP1R9B (protein phosphatase 1 regulatory subunit 9B)
- PPP2R5D (protein phosphatase 2 regulatory subunit B'delta)
- PRDX2 (peroxiredoxin 2)
- PRKCD (protein kinase C delta)
- PRKN (parkin RBR E3 ubiquitin protein ligase)
- PTPN5 (protein tyrosine phosphatase non-receptor type 5)
- RAP1GAP (RAP1 GTPase activating protein)
- RASGRF2 (Ras protein specific guanine nucleotide releasing factor 2)
- RB1 (RB transcriptional corepressor 1)
- RELA (RELA proto-oncogene, NF-kB subunit)
- RGS10 (regulator of G protein signaling 10)
- RHOT1 (ras homolog family member T1)
- RHOT2 (ras homolog family member T2)
- SCN2A (sodium voltage-gated channel alpha subunit 2)
- SLC6A3 (solute carrier family 6 member 3)
- SLC6A4 (solute carrier family 6 member 4)
- SLC9A3 (solute carrier family 9 member A3)
- SNAP25 (synaptosome associated protein 25)
- SNCA (synuclein alpha)
- SNCAIP (synuclein alpha interacting protein)
- SRC (SRC proto-oncogene, non-receptor tyrosine kinase)
- STAT3 (signal transducer and activator of transcription 3)
- SYN1 (synapsin I)
- TH (tyrosine hydroxylase)
- TP53 (tumor protein p53)
- TRPV1 (transient receptor potential cation channel subfamily V member 1)
- WASF1 (WASP family member 1)
- WWOX (WW domain containing oxidoreductase)
